Disease: familial nephrotic syndrome
Species: Drosophila melanogaster
Database: Alliance of Genome Resources disease annotations
Description: A nephrotic syndrome that has material basis in genetic mutations.
Identifier: DOID:2590
Synonyms: CNF; congenital nephrosis; congenital nephrotic syndrome; genetic nephrotic syndrome; hereditary nephrotic syndrome; hereditary nephrotic syndromes
Parent terms: is a monogenic disease; is a nephrotic syndrome
Child terms with annotated genes: nephrotic syndrome type 26 (1); nephrotic syndrome type 24 (1); nephrotic syndrome type 20 (1); RENI syndrome (1); nephrotic syndrome type 15 (1); nephrotic syndrome type 16 (1); nephrotic syndrome type 2 (2); nephrotic syndrome type 13 (1); nephrotic syndrome type 11 (1); nephrotic syndrome type 12 (2); nephrotic syndrome type 7 (1); nephrotic syndrome type 8 (1); nephrotic syndrome type 1 (2); nephrotic syndrome type 9 (1); nephrotic syndrome type 17 (1); nephrotic syndrome type 18 (1); nephrotic syndrome type 19 (1); nephrotic syndrome type 23 (2); nephrotic syndrome type 21 (2); nephrotic syndrome type 22 (1)

Associated genes (1):
- Gcn5 (Gcn5 acetyltransferase): implicated, CEA (Gcn5<E333st>) PMID:29768408

Further genes annotated to more specific terms (25):
- AnxB9 (Annexin B9)
- CG42540 (uncharacterized protein)
- CG42673 (uncharacterized protein)
- Coq8 (Coenzyme Q8)
- DAAM (Dishevelled Associated Activator of Morphogenesis)
- Dgkepsilon (Diacyl glycerol kinase epsilon)
- Gel (Gelsolin)
- hbs (hibris)
- Kank (kank)
- kirre (kin of irre)
- LanA (Laminin A)
- Magi (magi)
- Nup107 (Nucleoporin 107kD)
- Nup133 (Nucleoporin 133kD)
- Nup160 (Nucleoporin 160kD)
- Nup205 (Nucleoporin 205kD)
- Nup75 (Nucleoporin 75kD)
- Nup93-1 (Nucleoporin 93kD-1)
- Nup93-2 (Nucleoporin 93kD-2)
- qua (quail)
- RhoGDI (RhoGDI)
- rst (roughest)
- sns (sticks and stones)
- Sply (Sphingosine-1-phosphate lyase)
- Tbc1d8-9 (TBC1 domain family member 8/9)
